Unknown Brain Non-Microglia
Mus musculus, Enrichr library Tabula Muris

Set type: marker genes of a cell type
Resource: https://tabula-muris.ds.czbiohub.org/

Genes (76):
Cd69 Klrc1 Ubash3a Gpr65 Ccr8 Il2rb Cd3g Rims1 Rasal3 Gmfg Grap2 Susd3 Cd3d Itgal Cd2 Arhgap9 Ptprc Sytl3 Pvalb Krt16 Kif5a Cd226 Gabra6 Hcst Ptpn18
Rgs1 Podnl1 Was Acap1 Dock2 Cd28 Stat4 Itk P2ry10 Trat1 Lcp2 Runx3 Cd96 Cd40lg Lat Myo1g Sh2d2a Ifng Rps29 Tigit Cytip Arhgap4 Ccl5 Cd7 Gzmb
Lck Dok2 Klrd1 Il21r Cd3e Kif5c Klrk1 Cd52 Cxcr6 Xcl1 Tnfaip8l2 Cd160 Skap1 Tnfaip3 Ctsw Slamf7 Tbx21 Spn Ptpn22 Txk Gpr132 Gimap7 Icos Nkg7 Wt1
Cxcr3
